Syt13
Mus musculus, miEAA, miRTarBase mature

microRNAs (4):
mmu-miR-1199-5p, mmu-miR-384-3p, mmu-miR-302c-3p, mmu-miR-541-5p
